Organism: Homo sapiens
Source: miEAA, NPInter precursor

microRNAs (1):
hsa-mir-216b

microRNA set: CTB-175P5.4
